RUNX1 (RUNX family transcription factor 1)
Homo sapiens, ChEA3 tissue library, retina

Content: genes co-expressed with the factor in samples of this tissue

Co-expressed genes (299):
PALM2AKAP2, TRIM6, SERINC2, TRIM5, AC108463.2, STARD13, GBP3, C1QTNF9B, RAB13, DTX3L, CREB3L2, DLC1, ELK3, AC093616.4, ECM1, RP11-686D22.7, BMAL2, SP140L, BNC2, MGST1, AC098614.2, TBXA2R, MAP7D3, SPRED3, SRPX2,
ARPC2, MSN, ADAM9, SWAP70, DPP9, RP11-686D22.3, AP3B1, SLFN12, ACO1, TMOD3, LRRFIP1, FGF5, SOAT1, CAPN2, ELF4, ETS1, ELF1, EDEM1, LAMP1, FXYD5, SPATS2L, RP11-529A4.4, EIF2AK4, PPFIBP1, RAP2B,
SH3BP4, GLTP, RIN3, UHMK1, SEC23IP, MGLL, ACTN1, REEP3, AOX1, ZNF703, IKBIP, QSOX1, KIF1C, HRH1, SSH1, LRRC8E, TAX1BP3, F3, S100A11, PPARG, ANO10, ARHGEF10, ATP8B1, LIMS1, BAX,
FRMD6, RBMS2, SLC7A11, TWSG1, ARPC5, IL15RA, TUBB6, ITPRIPL2, TPST2, ARHGDIA, PTPN14, STEAP3, CASP4, ATL3, SEC24D, EHD2, PHLDA2, LATS2, CCDC9B, ZC3HAV1, PDLIM2, SLC25A43, ANXA5, CORO1C, TPM4,
FAM114A1, RAI14, AC009237.17, AC009238.7, PRXL2C, GLIPR2, BTN3A3, NACC1, INPP4B, RHBDF1, PARP4, ITGB1, ULBP3, C3orf52, MLXIP, DAB2, GDNF, DCBLD1, NEXN, CNN2, LTBR, IQGAP1, PCYT1A, LIPA, TLN1,
CALU, APOBEC3F, NR2F2, SLAMF7, CDKN1A, C6orf141, MAP3K7CL, PHLDB1, EPN1, ANXA1, NT5DC3, HIC1, BCL10, TP53, PPM1F, BRI3, NLRP10, SSR3, LPP, MYADM, FHL3, RPS27L, TMEM156, DGKA, SRPX,
ISG15, SHKBP1, EXT1, MYL12A, LIMK1, LDLR, KRTAP1-5, PAWR, SERPINB8, COTL1, SPOCD1, SMURF2, PDGFC, MYOF, GLIPR1, VCL, ARHGAP17, NABP1, TRIM14, NT5C1B, SHCBP1, ZDHHC7, HTR7P1, CD99, PPARD,
CD82, SUCLG2, ATP8B2, GNG12, NTAN1, ANXA2, IL1B, AXL, AC009238.8, SLFN5, RSU1, HEBP1, MSANTD3, TOR4A, RAP1B, IL17RA, C1QTNF2, RHOA, UACA, HYCC1, MMP14, FOSL2, FKBP1A, DCBLD2, PNPO,
C12orf75, ANXA11, NHERF2, CLMP, STEAP1B, ADAMTS14, TMEM158, PEAR1, ZYX, NECAP2, MME, IL31RA, LAMC1, RAVER1, PLIN3, GPX8, DSEL, UGCG, SH2B3, DAP, RNPEP, STK17B, PI4K2B, CFAP45, MYH16,
VANGL1, ACOT9, SYDE1, TMEM63A, SMAGP, COL12A1, AJUBA, MYH9, BCL9L, LY96, ASAP1, EMP3, AP1M2, ANTXR2, HSPB1, UBE2FP1, PAPSS2, SLC16A13, RP11-443P15.2, SP140, AC009237.16, KDELR2, S1PR2, RUNX2, PKP2,
RAB43, ENTREP3, PPP1R3G, AC005077.14, ATP10A, ASCC2, SOCS1, PLAUR, NAT1, SH2D5, CCBE1, PIEZO1, CDC42EP3, CYFIP1, FLNA, TXNRD2, IL7R, GNB4, BTN2A3P, GNPNAT1, ENPP1, XKR3, IL23A, BCAT1, PHLDA1,
SIX4, TNFRSF10B, LTBP4, CASS4, SIPA1, TICAM1, RHBDL2, TNFRSF1A, ADGRE5, SH3RF2, RRBP1, POGLUT3, PDCD1LG2, PML, KDELR3, DSE, RASSF3, NLRC5, FAS, WIPI1, C11orf24, MSRB3, ARHGAP31, RBMS3
